Organism: Homo sapiens
Source: MSigDB 2026.2.Hs, GO biological process

Members (50):
- ANXA1 (annexin A1)
- ANXA3 (annexin A3)
- CAMP (cathelicidin antimicrobial peptide)
- CCL3 (C-C motif chemokine ligand 3)
- CCL5 (C-C motif chemokine ligand 5)
- CCR2 (C-C motif chemokine receptor 2)
- CD177 (CD177 molecule)
- CD300A (CD300a molecule)
- CLEC12A (C-type lectin domain family 12 member A)
- CTSG (cathepsin G)
- CXCL6 (C-X-C motif chemokine ligand 6)
- CXCL8 (C-X-C motif chemokine ligand 8)
- CXCR1 (C-X-C motif chemokine receptor 1)
- CXCR2 (C-X-C motif chemokine receptor 2)
- DNASE1 (deoxyribonuclease 1)
- DNASE1L3 (deoxyribonuclease 1L3)
- ENPP3 (ectonucleotide pyrophosphatase/phosphodiesterase 3)
- F2RL1 (F2R like trypsin receptor 1)
- FCAR (Fc alpha receptor)
- FCER1A (Fc epsilon receptor Ia)
- FCER1G (Fc epsilon receptor Ig)
- FCGR2B (Fc gamma receptor IIb)
- GRN (granulin precursor)
- IGHE (immunoglobulin heavy constant epsilon)
- IL15 (interleukin 15)
- IL16 (interleukin 16)
- ITGAM (integrin subunit alpha M)
- ITGB2 (integrin subunit beta 2)
- KARS1 (lysyl-tRNA synthetase 1)
- KMT2E (lysine methyltransferase 2E (inactive))
- LILRA2 (leukocyte immunoglobulin like receptor A2)
- MIR125A (microRNA 125a)
- PLA2G2A (phospholipase A2 group IIA)
- PLPP6 (phospholipid phosphatase 6)
- PREX1 (phosphatidylinositol-3,4,5-trisphosphate dependent Rac exchange factor 1)
- PRG3 (proteoglycan 3, pro eosinophil major basic protein 2)
- PRKCD (protein kinase C delta)
- PTPN11 (protein tyrosine phosphatase non-receptor type 11)
- PTPN6 (protein tyrosine phosphatase non-receptor type 6)
- SPI1 (Spi-1 proto-oncogene)
- SRC (SRC proto-oncogene, non-receptor tyrosine kinase)
- STX4 (syntaxin 4)
- STXBP2 (syntaxin binding protein 2)
- STXBP3 (syntaxin binding protein 3)
- SYK (spleen associated tyrosine kinase)
- TNF (tumor necrosis factor)
- TRAF3IP2 (TRAF3 interacting protein 2)
- TYROBP (transmembrane immune signaling adaptor TYROBP)
- VAMP2 (vesicle associated membrane protein 2)
- VAMP7 (vesicle associated membrane protein 7)

Gene list: GOBP_GRANULOCYTE_ACTIVATION
granulocyte activation
Exact source: GO:0036230
